LINC01432
Homo sapiens, Enrichr library lncHUB lncRNA Co-Expression

Set type: genes whose expression correlates most with the named gene across public RNA-seq samples
Resource: https://amp.pharm.mssm.edu/lnchub/

Genes (100):
ABHD12B ADAMTS19 ADAMTSL2 AMBN AMHR2 ANKRD34C APCDD1 ASPSCR1 ASTE1 BCO2 BEX1 BIRC7 BLOC1S1 BMP4 BSX C3orf22 C6orf15 CD8B2 CLRN1 COX17 CSDC2 CST1 DAND5 DAZ1 DAZ2
DAZ3 DAZ4 DBP DEFB121 DKK4 DLX3 DLX4 DNAJC5G EDA ELSPBP1 ENTPD8 ERVMER34-1 FABP3 FAM43B FGF20 FGF3 FZD10 GPR83 GSG1 GSTA1 GSTA2 GSTA3 GSTA5 GUCA1C HOXC5
HS3ST4 HSPB6 HSPB7 IGFL4 IL17RC INAFM1 KCTD8 KLHDC8B KREMEN1 KRT28 KRT31 MAGEC3 MAMSTR MEI4 MPP1 MTRNR2L10 MTRNR2L12 NDUFA1 NKD1 NOTUM NR0B1 NR1D1 OTOP1 PCDHB12 PCDHB5
PEBP4 PKD1L3 PRSS56 PSG8 RASL11B RBP1 RTL8B SERINC2 SHISA4 SLC1A5 SLC30A3 SLC41A3 SLC8B1 SLC9C2 SMIM10L2A SMIM10L2B SNCAIP SP5 SSTR4 TM7SF2 TNN UBXN6 UQCC5 XKR3 ZNF275
